Cupriavidus necator H16: curated Gene Ontology annotations
Source: UniProt-GOA
Evidence codes: EXP inferred from experiment; IC inferred by curator; IDA direct assay; IMP mutant phenotype; IPI physical interaction; ISS sequence or structural similarity

L-tryptophan catabolic process (biological process, GO:0006569)
- kynB (Kynurenine formamidase): involved in, ISS

cellular oxidant detoxification (biological process, GO:0098869)
- hmp (Flavohemoprotein): involved in, IC PMID:10922365

heme biosynthetic process (biological process, GO:0006783)
- hemN (Oxygen-independent coproporphyrinogen III oxidase): involved in, IMP PMID:9396835

nitric oxide catabolic process (biological process, GO:0046210)
- hmp: involved in, IDA PMID:10922365

4 iron, 4 sulfur cluster binding (molecular function, GO:0051539)
- hemN: enables, ISS

L-tryptophan 2,3-dioxygenase activity (molecular function, GO:0004833)
- kynA (Tryptophan 2,3-dioxygenase): enables, ISS

NAD binding (molecular function, GO:0051287)
- cbbGP (Glyceraldehyde-3-phosphate dehydrogenase, plasmid): enables, ISS
- cbbGC (Glyceraldehyde-3-phosphate dehydrogenase, chromosomal): enables, ISS

acetyl-CoA C-acetyltransferase activity (molecular function, GO:0003985)
- phaA (Acetyl-CoA acetyltransferase): enables, EXP PMID:4198758; enables, EXP PMID:25152395

arylformamidase activity (molecular function, GO:0004061)
- kynB: enables, ISS

coproporphyrinogen dehydrogenase activity (molecular function, GO:0051989)
- hemN: enables, IMP PMID:9396835; enables, ISS

dihydrolipoyllysine-residue succinyltransferase activity (molecular function, GO:0004149)
- sucB (Dihydrolipoyllysine-residue succinyltransferase component of 2-oxoglutarate dehydrogenase complex): enables, ISS

glyceraldehyde-3-phosphate dehydrogenase (NAD+) (phosphorylating) activity (molecular function, GO:0004365)
- cbbGP: enables, ISS
- cbbGC: enables, ISS

heme binding (molecular function, GO:0020037)
- kynA: enables, ISS

hydroxybutyrate-dimer hydrolase activity (molecular function, GO:0047989)
- phaZc (3-hydroxybutyrate-oligomer hydrolase): enables, EXP PMID:16030206

nitrate reductase (cytochrome) activity (molecular function, GO:0050140)
- napA (Periplasmic nitrate reductase): enables, EXP PMID:8376334

nitric oxide dioxygenase [NAD(P)H] activity (molecular function, GO:0008941)
- hmp: enables, IDA PMID:10922365

oxoglutarate dehydrogenase (succinyl-transferring) activity (molecular function, GO:0004591)
- odhA (2-oxoglutarate dehydrogenase E1 component): enables, ISS

phosphoenolpyruvate-protein phosphotransferase activity (molecular function, GO:0008965)
- phbI (Phosphoenolpyruvate-protein phosphotransferase): enables, ISS

poly(3-hydroxybutyrate) depolymerase activity (molecular function, GO:0050526)
- phaZc: enables, EXP PMID:16030206

protein binding (molecular function, GO:0005515)
- hoxK (Uptake hydrogenase small subunit): enables, IPI with UniProtKB:P31891 PMID:22002606; enables, IPI with UniProtKB:P31891 PMID:24705592
- hypF1 (Carbamoyltransferase HypF homolog): enables, IPI with UniProtKB:P31905 PMID:15491154
- hypE (Carbamoyl dehydratase HypE): enables, IPI with UniProtKB:P45805 PMID:15491154
- hoxG (Uptake hydrogenase large subunit): enables, IPI with UniProtKB:P31892 PMID:22002606; enables, IPI with UniProtKB:P31892 PMID:24705592

transaldolase activity (molecular function, GO:0004801)
- tal (Transaldolase): enables, ISS

bacterial nucleoid (cellular component, GO:0043590)
- H16_A0141 (Hypothetical membrane associated protein): part of, IDA PMID:28389545

cell outer membrane (cellular component, GO:0009279)
- mliC (Membrane-bound lysozyme inhibitor of C-type lysozyme): located in, ISS

cytoplasm (cellular component, GO:0005737)
- sauT (Sulfoacetate--CoA ligase): located in, EXP PMID:20693281
- sauS (Sulfoacetaldehyde dehydrogenase (acylating)): located in, EXP PMID:20693281
- hemN: located in, ISS
- phaZc: located in, EXP PMID:16030206
